Gene list: Gonadoblastoma
Species: Homo sapiens
Database: Harmonizome dataset DisGeNET Gene-Disease Associations
Description: A cell type benign neoplasm that is composed_of a mixture of gonadal elements. (Human Disease Ontology, DOID_3301)
Link: https://www.disgenet.org/browser/0/1/0/C0206661
Set type: disease
Association: gene-disease associations curated from genetic association studies
Measurement: genetic association by data aggregation from genome-wide association and other genetic association studies

Genes (26):
AKR1E2 AMH AR CAT CDKN1C DDX3Y DDX4 DHH DMRT1 DMRT3 FOXL2 IGF2 INTS13 KCNQ1 KIT MAP3K1 NR0B1 PGD POU5F1 SLC22A3 SOX9 SRY TSPY1 TSPY10 TSPY3
WT1
